GO term: lipoprotein particle receptor binding
Species: Macaca mulatta
Database: Gene Ontology annotations
Description: Binding to a lipoprotein particle receptor.
Identifier: GO:0070325
Parent terms: is a signaling receptor binding
Child terms with annotated genes: low-density lipoprotein particle receptor binding (21); very-low-density lipoprotein particle receptor binding (4); high-density lipoprotein particle receptor binding (3)
Aspect: molecular function
Evidence codes: IBA biological aspect of ancestor; IEA electronic annotation

Genes annotated directly (2):
- RELN (reelin): enables, IEA; IBA
- APOA5 (apolipoprotein A5): enables, IEA

Further genes annotated to more specific terms (23):
- A0A5F8AAQ7
- ANKRA2 (ankyrin repeat family A member 2)
- AP2A1 (adaptor related protein complex 2 subunit alpha 1)
- APBB3 (amyloid beta precursor protein binding family B member 3)
- APOA1 (apolipoprotein A1)
- APOA2 (apolipoprotein A2)
- APOB (apolipoprotein B)
- APOE (apolipoprotein E)
- CLTC (clathrin heavy chain)
- CLU (clusterin)
- CRP (C-reactive protein)
- DKK1 (dickkopf WNT signaling pathway inhibitor 1)
- DNAJA1 (DnaJ heat shock protein family (Hsp40) member A1)
- HSP90B1 (heat shock protein 90 beta family member 1)
- LANCL1 (LanC like glutathione S-transferase 1)
- LDLRAP1 (low density lipoprotein receptor adaptor protein 1)
- LRPAP1 (LDL receptor related protein associated protein 1)
- MESD (mesoderm development LRP chaperone)
- PCSK9 (proprotein convertase subtilisin/kexin type 9)
- PICALM (phosphatidylinositol binding clathrin assembly protein)
- SACS (sacsin molecular chaperone)
- SNX17 (sorting nexin 17)
- SYT1 (synaptotagmin 1)
